hsa-miR-548aj
Homo sapiens, Harmonizome dataset TargetScan Predicted Conserved microRNA Targets

Link: http://www.targetscan.org/cgi-bin/targetscan/vert_70/targetscan.cgi?mirg=hsa-miR-548aj
Set type: microRNA
Association: target gene-microRNA associations predicted using conserved miRNA seed sequences
Measurement: association by computational motif search

Genes (1092):
CKS1B, CPEB4, EEF1A1, SLC38A1, GNE, UBAC2, CDYL, DNMT1, TIGD3, IGFBP3, CSNK1G3, LLGL2, TMCC3, ZNF365, SKAP2, TAF4, CECR2, PUS7, ICAM5, MMADHC, EYA3, MAP3K1, LHX1, PLXNA4, DLL4,
TBC1D22B, PLEKHB2, MFAP2, MED12, CCZ1B, CALN1, GLCE, SLC25A44, EMSY, SCG2, ZBTB2, SOX21, BBS5, ING3, OAF, XRN2, ZNF609, TGDS, AAGAB, SHISAL1, CRADD, COL17A1, HDAC9, MRPL49, B4GALT4,
TWF1, TFDP1, PDE10A, ANGPTL1, DHX32, HACD3, SCAI, CDKN1C, ZNF469, LRRTM4, TNRC6B, ZNF740, BRD10, ZSWIM6, CLSTN1, PPP1R16B, SOCS1, PPP2R2B, ELOVL4, DIP2B, BEND4, RAB27B, BTG3, RBM27, ANP32E,
GEM, TMEM64, LRRC41, FRS2, TAF5, GDPD1, REV1, PUM2, DYRK2, UGGT1, IKZF2, TOMM70, KMT2A, MARCHF4, SPICE1, USP25, SOX2, RIT2, MICAL3, TENT4A, CD47, PRKCB, ERLEC1, USP43, CHUK,
UFL1, SYT4, DCK, SIAH1, TMEFF2, CDH10, DKC1, ZNF704, PHLDA1, BDH2, ARFGEF1, AMFR, SCAND3, DBI, NABP1, NQO1, ARMC1, INPPL1, FMNL2, NR3C1, TAB2, MEX3B, TRPC1, FOXN2, ZNF605,
SETBP1, CCNA2, SERPINB7, SNRPD1, SLC25A30, NFYA, RYK, SLC23A2, IGSF8, SIAH2, TUT4, PROSER1, PDCD4, C10orf90, HAND1, CYP26A1, NOVA1, UBE2B, PRSS35, HMGN1, RPS6KA3, ATF1, ARHGEF18, PPP4R3A, PRMT3,
NETO1, ARK2N, COG2, TRIP12, IQGAP2, METAP1, CLDN12, EPG5, CYP26B1, BCOR, P2RY10, ST6GAL1, MKRN1, ZBED4, LIG4, DNAJB5, GRIK3, RHOB, BTBD10, TENM2, SNF8, CDKN1B, FGFR3, DCTD, C12orf75,
PPFIA1, NPM1, NAB1, ERBB3, COL1A1, GRB2, RBM47, RNF180, USP42, DPH5, PGR, ZNF80, CAMKMT, ATL2, MAP3K2, PLEKHM3, HYCC1, HERPUD2, SLC20A1, PPP4R3B, MED13, TFPI2, RBPJ, ZNF280D, GKAP1,
ACSL3, CPEB3, SBSPON, AFF3, HERC3, RIMS4, ZNF3, SAR1B, ETF1, PGAP6, SEC16B, HBEGF, PLD5, YLPM1, WTAP, WTIP, SPOCK3, ADGRB3, MTSS1, BCKDHB, ABHD13, UBXN2B, PANK4, ABLIM2, PSMD11,
ZFHX4, CALB1, TENM4, SPTB, PKN1, NT5C2, LRRTM2, HMGXB4, ARAP2, NKX2-1, TBC1D8, TMOD1, CYTH1, TLNRD1, CRISPLD1, IFRD1, PURA, XYLT1, PIK3R3, KANSL1, REDIC1, YWHAZ, DICER1, DCUN1D5, RYBP,
RALYL, COQ10A, EIF2AK4, PI4K2B, GTF2I, APH1A, FBXO11, GPC4, GPC6, DDA1, FERMT2, GABRB3, ARHGAP24, RAP1B, CLK4, ZNF292, GRIK2, TPPP, DNAJA2, NDST3, CELF2, RHOQ, PPP3R1, NECAB1, SNCA,
MTMR12, TOX3, ANO4, CD2AP, SLC25A37, EMB, ARL13B, UBE2G1, EN2, U2SURP, HIF1A, ISM1, IGFBPL1, TBP, PTPRD, KDM4C, CNEP1R1, TTC28, ALDH5A1, CBX1, JAK2, DGCR2, CCNY, WWC3, EFNA2,
TBR1, SLC25A11, STRN3, MOSPD1, CLINT1, FAT1, NTN4, ZC3H12C, HDAC2, RAB40B, SLC5A3, INPP5F, MRGBP, TGIF2-RAB5IF, GNB2, DHX33, BDNF, TCAIM, NOL4, THAP11, RAB5IF, MYT1L, UBXN4, YTHDF3, SRGAP2,
TIAL1, NREP, CTBP2, DNAJC13, MECOM, REEP1, DSEL, DNAAF9, CDC73, GTPBP1, PJA2, NCOR1, PIGN, AKAP6, TRMT1L, GTF2IRD1, DAG1, MCL1, CBLL1, VRTN, LIN7C, MAPK6, ATRNL1, BCL2L1, NUP98,
NUFIP2, ACD, PTBP2, SMIM8, BRINP3, SYT6, SORBS1, KANSL1L, SNAPC1, KIAA1549, UQCRB, KLHL29, POLH, NET1, PLEKHM1, GABRA4, PPARGC1B, YES1, KDELR1, SOX6, CNOT8, CS, AZIN1, DENND4B, FZD3,
FAM161A, FOXJ3, KHSRP, OSBPL8, MZT1, PLAGL2, ASF1B, KMT2D, RYR3, SMOC1, STXBP6, TLCD3A, YTHDF1, NCAPD2, TMEM263, ABI2, RBM22, TMCC1, FOXP2, GNG2, ACVR2B, CTNND1, TLK1, ESX1, HMGCR,
ELAVL1, ARID4A, BAZ2A, LZTS1, HSBP1, LPCAT3, FUBP1, CSNK1G1, HNRNPA3, JARID2, ACVR1, CELSR2, VASH2, ZNF567, ZFAND5, CAMK1D, UBE2H, CARTPT, RCHY1, GABBR2, ANO8, ILF3, N4BP2L2, CLUH, PDXDC1,
EREG, SPTSSA, PER3, PSIP1, CXCL14, CRAMP1, SV2A, DACT1, CYBB, ARHGEF6, ANKH, KMT2C, MATR3, PSD3, PIGM, AKAP1, TLE3, CNOT7, GPR83, HSPA4, KLB, ST6GALNAC5, GJC1, ZCCHC14, CTBP1,
LHFPL3, RSBN1, CANX, ADGRF3, HMGB1, SETD7, ZBTB39, RAF1, CDKN2D, DCBLD2, NECTIN4, SOX9, ZMAT2, NEO1, COG3, TOR1AIP1, HOXC13, PCBP4, ZNF148, EMP2, ETS1, ZNF395, INTS3, GID4, TCF7L2,
PRMT1, PARP8, VASP, GRAMD1C, MGA, ALMS1, TMBIM6, KIAA2013, CNPY2, TET2, R3HDM2, GPR153, PRKAA1, MARCHF5, MARCHF3, CASP6, KALRN, RHOBTB3, DNAL4, FAM107B, PPP2R2D, SEMA4D, MAML3, MAT2B, BRD9,
GABRP, LRATD2, GAP43, ERP44, RPS27L, UBN2, KLHL15, HOXA3, NLGN1, DNAJC11, GPR12, ESRP1, GRK2, MTCL2, PSTPIP2, LARP4B, MSI1, SCAF8, GLYR1, CDH4, PPP4C, STK24, TSPAN9, NOTCH1, RBM20,
CTCF, FGF14, DNAJB1, MAFB, LPGAT1, RNF6, CPSF2, RBM3, BCL9L, HDGFL3, ZMYND8, TNPO1, GRAMD4, CPEB1, BTG2, HMGB3, CUX1, ZMYND19, PTBP1, PRC1, STRN, BACH1, SCAF4, TCF7L1, SERTAD2,
DIS3L2, C1QL2, CDS2, NSMCE4A, DMRTB1, NCOA3, FHDC1, PIK3R1, SLC71A2, DCAF12, KMT5A, RBFOX2, DNAJB11, CSMD1, ARHGAP39, PPP1R1A, ST8SIA3, ICE2, SOCS7, PDS5A, ZBTB7C, EEIG1, RELB, PSMA2, XPR1,
GRM4, LUC7L3, RPAP3, MMGT1, HAPLN3, GATA2, LIFR, NFIB, ZNF652, GLG1, H3-3A, RECK, KPNA4, DUS4L, AGPAT1, STAG2, NUDT11, B3GALNT2, ATP11A, PLPPR4, MED13L, RBBP4, UBXN2A, KCMF1, VTI1A,
WDR44, DMD, OTX1, IRX2, NWD2, RIMBP2, HUWE1, SEMA6D, SLC35A3, NSD2, UBALD2, TIAM1, DYRK1A, MIMS2, BCL11A, EIF4E, IGF2R, AGPS, HDGF, ARHGAP29, ANKRD13C, CSNK2B, SSH3, AMBRA1, USP24,
SOX1, THSD7B, TMEM106C, OTUD3, PTPN14, MACROD2, C3orf62, MOB4, HNRNPC, HSPE1-MOB4, ADGRA2, SBK1, MAST4, SMARCD1, AKAP12, SHC3, TBL1X, NLK, USP7, ATRN, SYT1, EXD2, PHF23, RBM26, MGRN1,
GFRA2, DACH1, RBM14, SF3B3, KLF12, DMXL2, IP6K1, KANK4, TMX1, OSMR, MYEF2, KIAA0408, SLC16A4, FYRD1, FOXD3, SLC35D1, MKRN3, KDM7A, RRP1B, PTK2, TEX261, HNRNPDL, NKAIN1, VAV2, ZEB1,
MBTD1, MAB21L1, HDAC3, TENM1, GRIN2D, BORCS6, TGFBR3, PTMS, SRSF7, DNMT3B, KAT6B, PDS5B, TIPRL, DDX46, RBMS2, SCML2, PHKB, PLAT, TRIM28, SSU72, USP31, TRPM7, IFT54, VEGFA, SSH2,
CIZ1, CTDP1, NR2C2, PPARD, ZZEF1, INTS13, CNBP, EGR3, BCLAF3, ACVR2A, CREM, KCNJ13, PTPRE, MEX3C, MRS2, METTL9, TWSG1, NFAT5, IFT80, RAC1, ZNF207, RABEP1, HCFC1, ARID1A, PCSK2,
SOS1, SSR3, DYNC1LI2, JMY, SGMS2, DTNA, MARCHF6, LRFN3, EIF4H, ZNF384, DLX2, FUT8, ARL6IP6, GRIA2, DESI2, LAMTOR1, CLDN11, SHANK3, GTF2H5, KLHL9, USP37, B3GALT2, PITPNM3, PIGA, CCND2,
CNNM2, SIDT2, TRERF1, ADNP, SOWAHA, PAG1, POU3F1, LPP, GPD2, GOSR2, CPNE8, GOLGA1, SLF2, CDC42BPB, FBXO21, PCMTD1, ZMYM3, TESC, INSYN2A, YBX2, SLC35C1, NIPBL, CAMTA1, ITM2C, RARA,
PAPPA, FGF12, UBR5, ZFYVE16, TXNDC15, MAP2K4, RUNX3, ARL8A, ARMC8, ARX, SYNCRIP, PLXNA2, RSKR, SFMBT1, ZCCHC8, VIM, TMEM230, PCBP1, XRN1, CEP85L, BLCAP, ARCN1, BMAL1, KIF26A, ARHGEF26,
BMP3, SIGLEC1, RGS7BP, RBM17, PAK2, HIVEP2, KCTD12, SHISA9, FRMPD4, ZFR, ATP2A2, GSE1, MAK16, PSME3, SH3BP4, CPEB2, SORCS1, PTPN5, OTX2, NUMA1, PCGF3, MARCKSL1, DOCK3, CELF1, CFAP97,
GRIN3A, ANP32A, DCLK1, MFN1, SMURF1, HMGN3, RAB3GAP1, PPP1R21, EXTL3, NPAS3, BCR, PGAP1, KCNJ2, SMARCAD1, GNAI3, PRRC2B, CAB39, MOB1B, DMRTA2, LRRN3, ZMIZ1, RORB, KCNJ18, ERLIN1, ZNF618,
ELAVL2, SMCHD1, LSM12, CFAP44, PDAP1, PMEPA1, ERLIN2, GLRA3, COL4A5, FAM76B, UBE2R2, TMEM65, TM9SF3, QTMAN, ATP2B2, TSPAN3, IPMK, COPS2, EBF1, DCAF11, INTS6, AFAP1, TOP1, SATB1, STIM2,
OTUD7B, CSNK1A1, GATC, NOTCH2NLA, MVB12B, UGDH, NRIP1, VAPA, SHMT2, TAFA5, TRAF7, PBX1, RGL1, NAA15, MID2, ERG28, PNPLA4, PRPF38B, NOTCH2, IFFO2, HELZ, CREB5, PRRC2C, KLHL5, MYNN,
MAP3K3, RNF2, ARK2C, CYP4V2, KLF3, DCLK2, SMAD4, CYLD, ATXN7L1, RBMS1, RBMS3, PPP3CA, MAFG, STX7, ARHGAP5, CREBBP, BRWD3, KCNJ12, CNOT6L, LCORL, GDF6, AHCYL1, SEZ6L, CLSPN, SECISBP2L,
XIAP, ZDHHC8, PDE6B, NAMPT, SATB2, SPPL3, CHP1, PKIA, ATRX, MYORG, NUP50, DDX3X, BNC2, SEC62, UNC5D, RIMS1, GNG12, C1orf21, SPRY4, BCAP29, CUL3, TOX, SLC2A1, UNKL, FECH,
MRPL17, MAPKBP1, IPPK, TRUB1, KSR2, MTDH, MARK4, PHF2, NEGR1, TMEM86A, VEZF1, ZNF106, DPY19L1, FAM204A, PEX5L, NUS1, RASGRF1, ALCAM, BSN, TAOK1, OCLN, CALM1, DGCR8, PHF21B, SOX11,
LYRM2, PPP1CB, DPY19L3, HCFC2, ANKRD33B, PITPNB, QKI, SLC36A1, SKI, KLHL3, KAZN, SSR1, NMT2, NECAP1, CPSF6, FLI1, NDST1, MBNL2, AMOTL2, MARCKS, ASH1L, KDM5A, TASOR, GIGYF2, RIMOC1,
LIN54, UBE2W, EFNA5, SLC12A2, DPP8, AEBP2, TBC1D15, H3-3B, LRATD1, DTD2, WNT5A, MDM4, ACVR1B, MBNL1, SELENON, BPNT2, TMEM135, RAB22A, TRAPPC10, IPO5, STARD13, ZNF260, TSHZ2, LONRF2, PPARGC1A,
MEX3A, ATP2B4, ZFX, TENT4B, ZNF770, SLAIN2, RNF150, SMAD2, GSK3B, VANGL2, MAF, STX11, SMAD5, KPNA1, RAB2A, PRTG, USP46, NEBL, LRRC15, NFIA, ARID2, PRKCA, PANK1, PEX13, MTCL3,
ONECUT2, FGD6, KCTD10, TTYH2, ST8SIA4, SNX27, PAN3, KDSR, DNAJC18, PURB, QTRT2, NOS1AP, SOX4, HIF1AN, TMOD2, TADA2B, IDE, ABLIM1, RAB6B, NAA50, PAQR5, BTBD7, ANKRD52, STK4, LRCH1,
ZBTB44, MBNL3, ZNF516, SPIRE1, HDAC4, MPZL1, SLC2A12, ALG10B, PRKAA2, SLC30A7, CREBRF, SYNPO2, ERCC4, CLCN5, ZEB2, STX17, TSTD2
